# layer 5 of ERCx

Organism: Mus musculus
Source: Enrichr library Allen Brain Atlas
Set type: genes expressed above or below the brain average in a brain structure
Resource: http://www.brain-map.org/

Up-regulated or higher (301):
Gtf2h4, Ercc4, Adam7, Myct1, Higd1b, Angpt1, Usp10, Tfdp1, Ptcra, Galnt2, Pde11a, Fstl3, Cdca2, Thra, Vsig8, Lhx2, PIH1D3, Slc34a2, Wwtr1, Mamstr, Grpr, Aacs, Gmpr2, Pard6b, Ptprg,
Rabep2, Casp4, Sfrp4, Hsh2d, Btla, Ager, Uimc1, Alg6, P2ry6, Hif1a, Ccl5, Mdc1, Patz1, Gdf5, Prpf38a, Sox6, Ptpn6, Taf9, Tut1, Hic1, Trps1, Espl1, Dok2, Fbrs, Cdh2,
Spata24, Cyp1a1, Plaat5, Myo3b, Mecp2, Wdr33, Ift172, Birc7, Zhx3, Zc3h14, Vma12, Ssh1, Esrp1, Men1, Nudt14, ZNF648, Nol10, Pakap, Birc2, Nfatc3, Lrwd1, Lyar, Ebna1bp2, Ntsr1, Hcrt,
Rgs3, Ckap2, Lrrc32, C1ORF116, Cd6, Cpped1, KIAA0101, Mapk3, Os9, Rxfp1, Brd7, Col4a3, Anks3, Podnl1, Lysmd4, Spink5, LTO1, Nmur2, Pde6d, Tnpo3, Churc1, Ptx3, Bmal2, Ctdp1, Cdh20,
Ddx54, Ptf1a, Trpc5, Srms, Adgrg2, Edar, Ftsj3, Bnip1, Zbtb34, Abhd16a, Tspan32, C9ORF114, Cyp8b1, Dnajc13, Rnft2, Gabpb2, Fam149b, Myo9b, Hint2, C4ORF33, Pth2r, Cd44, Atp10a, Ntf3, Trim56,
Htr4, Yme1l1, Ccn2, Chek1, Cnnm3, Man2b1, Lima1, Polq, Foxn2, Isg15, Cd68, Ubiad1, Dr1, Aven, Efl1, Pcf11, Gpkow, Gtf3c1, Cd300lb, Mdfic, Ctsg, Baz2a, Wnt9a, Dnajb12, Cdkn2b,
Prdm10, Entr1, Slc30a4, Cebpa, Cpsf4, Crk, Angptl7, Tgfb3, Mindy4, Mapk14, Plin2, Nos3, Usp53, Xcl1, Sec16a, Jag2, Pak2, Prpf39, Ptges3l, Tex10, Fam120b, Bnip3l, Snx24, Bmp4, Garin5a,
Lhfpl1, Dbt, Pias4, Hoxc11, Anapc7, Tmem247, Snx5, Plxdc2, Dcaf11, Dsg2, Pard3b, Sgcz, Tbl1x, Megf8, Xab2, C17ORF58, Ypel1, Slc44a2, H13, Washc3, Glis1, Trarg1, Ocrl, Rhbdf1, Fbf1,
Dhrs1, Abtb1, Hc, Gpr21, Siglecg, Txndc15, Hoxd8, CALML5, C4ORF26, Man1b1, Rbm14, Rbck1, Tmem185a, Cldn9, Vps37a, Gpr61, Usp13, Ihh, Ubl4b, Dzip3, Topors, Astl, Maco1, Ubl5, Slc17a4,
Mcm7, Gstm2, Selplg, Pik3ap1, Grin2d, Rundc3b, Ppp6c, Tfpt, Mmrn2, Twist2, Mkln1, Aipl1, Senp8, Ros1, Akirin1, Sp4, Chek2, Slc49a4, Mob1a, Clk1, Zfp64, Rpl3l, Gimap4, Yju2, Cpt1c,
Itga2b, Ankrd26, Hnrnpul2, Prkcsh, Fancg, Ankrd42, Arid4b, Llgl2, Stx11, Gimap8, Rnf130, Mcm5, Cxxc4, Pim2, Wwc2, Timm8b, A1cf, Ppp1r15b, C16ORF92, Barx2, Zbtb40, Marchf4, Rnf151, Ccdc39, Rab43,
Lrfn4, Gosr1, Samd4b, Nudcd3, Eps8l3, Cbln4, Prr23a1, Nr4a2, Ccdc148, Bend7, Ttll1, Letm2, ZNF226, Ets1, Polr1h, Six1, Fam120a, Slc35a4, Srp14, Dnaja1, Cfap52, Cobll1, Eeig1, Zbtb10, Eed,
Fgr

Down-regulated or lower (300):
Acyp2, Adam20, Adamts5, Adgrb3, Adgre5, Adgrf4, Ahcy, Aldh1l1, Aldh9a1, Amtn, Angpt4, Antkmt, Anxa1, Ap2a1, Arhgef40, Arl9, Arrdc5, Asb1, Aspn, Auh, Avil, Bean1, Bpnt2, C11ORF65, C14ORF119,
C16ORF52, C17ORF99, C20ORF141, C20ORF173, C3ORF20, C3ORF52, C5ORF46, C9ORF152, Ccndbp1, Cd82, Cdc37l1, Cep63, Cfd, Chd7, Chrne, Ckap2l, Clca2, Cldn10, Clec14a, Clec5a, Cma1, Cmpk2, Col1a1, Cpsf1, Cryba2,
Csrp2, Gip, Ctdsp2, Ctrl, Cyp1b1, Cyp2s1, CYP4F8, Cyp51, Dclre1b, Dcst1, Ddc, Ddx52, Dek, Dgka, Dhrs13, Dlec1, Dnajc5b, Dnmt3b, Dtd1, Dynlt2b, Eef2kmt, Ermp1, Esco2, Fabp4, FAM127A,
Fam169a, Fam3b, Fastkd3, Fbxo28, Fchsd1, Fgf20, Fibp, Fkbp9, Flt1, Foxi3, Foxj1, Frs3, Fscn3, Fxyd4, Gli1, Glp1r, Glra1, Gls, Gnb3, Golgb1, Golph3l, Gpat3, Gpha2, Gpr139, Gpx1,
Gsx1, GZMH, H1f8, H3c8, Hacl1, Hadhb, Hapln2, Haus1, Hcn3, Higd1a, Hormad1, Hpn, Hvcn1, Hyal4, Idh2, Ier3ip1, Igf2bp1, Il4i1, Ing1, Inhbc, Inpp5a, Isl1, Itga2, Itgal, Itgb1,
Itk, Itm2a, Kcne3, Kif17, Klhl32, Klhl8, Klk6, Klrd1, Krt81, Krtdap, Lamp2, Lca5l, Lingo4, Loxl4, Lpo, Lrrc20, Lrrtm2, Ltbp3, Mael, Map3k10, Ebf3, Marchf3, Med8, Mei4, Micall2,
Msi1, Musk, Nbas, Ncoa4, Nfatc1, Nfib, Ninj2, Nodal, Nog, Nop10, Nrip2, Nt5c3, Ntn4, Nubp2, Nup58, Odf4, Or13g1, Or1b1, Or2ag1, OR3A3, OR51T1, Or52h1, Or6f1, Or6s1, Ormdl1,
P2rx6, Palb2, Pank2, Paqr6, Pax2, Pax5, Pcbd1, Pcolce2, Pcsk6, Pcyt1a, Pex3, Phex, Phox2a, Pkd1l2, Pkn2, Pknox1, Plaat1, Plce1, Pld5, Plekha8, Plin4, Plod1, Plp2, Polr2b, Pon3,
Ppih, Ppp4r1, Prc1, Prkab1, Prpsap2, Ptar1, Ptx4, Pxk, Rab13, Rab31, Rab37, Rab3il1, Rab8a, Rai1, Rarres2, Rasl11a, Rbl2, Rbm27, Rc3h1, Recql5, Reg3a, Rhbdd2, Rhoc, Ripk2, Rp1,
Rrm2b, Rtl3, S100a3, S100a8, Sall4, Scg2, Scrn2, Scrt2, Sfr1, Sfswap, SIGLEC8, Slc15a5, Slc1a7, Slc25a13, Slc25a15, Slc25a24, Slc25a46, Slc34a1, Slc35e1, Slc5a9, Slc6a2, Slc7a10, Slc9a8, Spag7, Spata3,
Spesp1, Ston2, Sufu, Sv2c, Tbx2, Tceal7, Tchp, Tead1, Teddm1a, Telo2, Tespa1, Tex11, Them5, Timp1, Tktl1, Tmco1, Tmem185b, Tmem215, Tmem45a, Tmx3, Tnfsf13b, Tnfsf14, Tom1, Tomm20, Tor1b,
Trim14, Trim31, Trim50, Trim9, Trnt1, Ttc16, Ttpa, Txlng, Ublcp1, Uck2, Ufc1, Ush2a, Usp4, Usp42, Vwa5a, Vwce, Vwf, Wdfy4, Zfhx3, Zfp276, Zfp560, Zfp775, Zic3, ZNF205, ZNF251
